# MITF (melanocyte inducing transcription factor) (part 4 of 4)

Organism: Homo sapiens
Source: UniBind robust binding sites
Method: ChIP-seq peaks with a well-placed motif match, within 1000 bases of a transcription start site; from most of the collection's experiments

Genes with a site, most supported first, continued:
PGCKA1 AC027607.1 RELL1 TBC1D1 KLF3 ENSG00000231160 RFC1 UGDH UGDH-AS1 SMIM14 SMIM14-DT UBE2K PDS5A N4BP2 LINC02265 RBM47 APBB2 UCHL1 UCHL1-DT LIMCH1 AC108050.1 LINC00682 TMEM33 ENSG00000249771 SLC30A9
LOC105374428 GNPDA2 COX7B2 NFXL1 NIPAL1 CNGA1 SLAIN2 SLC10A4 FRYL OCIAD1 OCIAD2 DCUN1D4 SPATA18 SNORA26 DANCR LOC107986281 MIR4449 AC104066.4 ERVMER34-1 RASL11B SCFD2 LOC100506444 CHIC2 ENSG00000287534 KIT
AC111194.1 KDR RN7SL822P TMEM165 SRD5A3-AS1 CLOCK ENSG00000272969 CEP135 EXOC1-AS1 PAICS PPAT SRP72 ENSG00000289393 ARL9 SPMAP2L POLR2B NOA1 LOC100131441 CENPC ENSG00000215127 UTP3 RUFY3 AC009570.1 GRSF1 DCK
ADAMTS3 COX18 ANKRD17 ANKRD17-DT PF4V1 CXCL5 ENSG00000287037 CXCL2 ENSG00000289241 BTC AC110760.1 ENSG00000260265 AC025244.1 CDKL2 G3BP2 USO1 ENSG00000229717 NAAA SDAD1 STBD1 ENSG00000289515 AC107072.1 ENSG00000233860 SEPTIN11 ENSG00000289586
CCNI ENSG00000289496 CNOT6L ENSG00000289379 AC112253.1 BMP2K BMP2K-DT PAQR3 ENSG00000249307 ENSG00000248408 PRDM8 PRKG2 RASGEF1B ENSG00000284516 HNRNPDL ENOPH1 SEC31A THAP9 THAP9-AS1 LIN54 PLAC8 COQ2 ABRAXAS1 GPAT3 CDS1
ARHGAP24 AFF1 C4orf36 KLHL8 HSD17B11 NUDT9 ABCG2 PPM1K PPM1K-DT HERC6 NAP1L5 TIGD2 SNCA SNCA-AS1 CCSER1 ENSG00000248817 AC097520.2 ATOH1 SMARCAD1 SMARCAD1-DT PDLIM5 BMPR1B ENSG00000249599 UNC5C ENSG00000271474
RAP1GDS1 ENSG00000214559 ENSG00000289532 METAP1 ADH5 LOC100507053 MTTP TRMT10A LAMTOR3 H2AZ1 ENSG00000245322 PPP3CA PPP3CA-DT SLC39A8 NFKB1 AF213884.3 ENSG00000224207 ENSG00000246560 SLC9B1 SLC9B2 CXXC4-AS1 AC096577.1 PPA2 ARHGEF38 ENSG00000250522
TBCK AIMP1 PAPSS1 CYP2U1 HADH LEF1 LEF1-AS1 RPL34 RPL34-DT OSTC ETNPPL COL25A1 COL25A1-DT SEC24B SEC24B-AS1 MCUB GAR1 GAR1-DT ELOVL6 ENSG00000288685 AP1AR ENSG00000260526 TIFA ZGRF1 LARP7
ARSJ UGT8 AC093765.2 TRAM1L1 SNHG8 SNORA24 PRSS12 USP53 ENSG00000178636 ARLN GTF2IP12 ENSG00000291203 PDE5A MAD2L1 ENSG00000250938 PRDM5 NDNF ENSG00000250344 ANXA5 TRPC3-AS1 BBS12 ENSG00000224786 AFG2A NUDT6 SPRY1
ENSG00000251526 ANKRD50 ENSG00000248491 PLK4 LARP1B PGRMC2 LOC101927259 SCLT1 C4orf33 RNU6-224P LINC00499 NOCT ELF2 ENSG00000288785 NDUFC1 NAA15 RAB33B RAB33B-AS1 ENSG00000145391 MGST2 MAML3 TBC1D9 ENSG00000273472 NOAZFP LINC02432
ENSG00000249806 INPP4B USP38 USP38-DT GAB1 AC097658.3 ANAPC10 ABCE1 ENSG00000285713 SMAD1 ENSG00000151611 TMEM184C ENSG00000251298 PRMT9 ARHGAP10 NR3C2 AC105343.2 RPS3A SH3D19 GATB AC107074.1 LOC105377489 RN7SL446P AC080078.1 TRIM2
ENSG00000288637 MND1 TMEM131L PLRG1 GUCY1A1 PDGFC ENSG00000250622 GRIA2 TMEM144 ETFDH PPID FNIP2 RAPGEF2 TKTL2 TMA16 SMIM31 LOC100420385 MSMO1 CPE SPOCK3 DDX60 DDX60L PALLD AC080188.1 CBR4
ENSG00000251445 SH3RF1 NEK1 CLCN3 HPF1 ENSG00000198948 AADAT GALNTL6 HMGB2 ENSG00000288728 SAP30 SAP30-DT HPGD ENSG00000251584 GPM6A SPATA4 SPCS3 SPCS3-AS1 ENSG00000289149 AGA AC108169.1 ENSG00000177822 AC108142.1 DCTD WWC2-AS1
CDKN2AIP ING2 TRAPPC11 RWDD4 STOX2 IRF2 IRF2-DT AC099343.4 CENPU ENSG00000286256 MIR3945 SNX25 CFAP97 LRP2BP ANKRD37 UFSP2 CFAP96 CCDC110 ENSG00000249679 SORBS2-AS1 FAM149A FAT1 ZFP42 LINC02434 ENSG00000250666
LRRC14B ENSG00000248925 PDCD6 PDCD6-AHRR EXOC3 ENSG00000221990 ENSG00000248949 LPCAT1 ENSG00000188002 SDHAP3 NDUFS6 ENSG00000275733 IRX1 AC106799.1 ENSG00000250529 ICE1 AC010266.2 TENT4A LINC02236 AC091965.4 LINC02226 MIR4458HG AC091965.1 LOC100419318 ENSG00000279075
ENSG00000248537 ENSG00000280368 CCT5 ATPSCKMT AC012640.3 CMBL MARCHF6 MARCHF6-DT ENSG00000280017 ANKRD33B ENSG00000250106 DAP DAP-DT DNAH5 TRIO OTULIN OTULIN-DT BASP1 BASP1-AS1 H3Y1 AC106754.1 C5orf22 AC022447.6 RNU6-358P RPL5P14
GOLPH3 ENSG00000272086 MTMR12 TARS1 ENSG00000249572 SLC45A2 ENSG00000250767 AC025754.1 TTC23L TTC23L-AS1 RAD1 BRIX1 DNAJC21 NADK2 ENSG00000242292 SLC1A3 NIPBL NIPBL-DT CPLANE1 CPLANE1-AS1 NUP155 GDNF ENSG00000248587 ENSG00000248461 OSMR
ENSG00000249740 RICTOR ENSG00000289196 AC008964.1 FYB1 C9 DAB2 ENSG00000289699 PTGER4 ENSG00000289540 TTC33 ENSG00000248668 ENSG00000177738 ENSG00000251131 ANXA2R ANXA2R-AS1 ZBTB35 NIM1K HMGCS1 TMEM267 AC114956.3 PAIP1 NNT ENSG00000248092 AC104119.1
MRPS30 MRPS30-DT PARP8 ENSG00000289056 PELO-AS1 ENSG00000286048 MOCS2 MOCS2-DT ARL15 ENSG00000288957 LOC124900976 MCIDAS CCNO CCNO-DT MTREX DHX29 PLPP1 IL31RA IL6ST IL6ST-DT ANKRD55-AS1 ENSG00000248727 MAP3K1 SETD9 AC008937.1
MIER3 PLK2 RAB3C PDE4D PDE4D-AS1 PART1 ENSG00000273701 ENSG00000275634 DEPDC1B ENSG00000287434 ELOVL7 ERCC8 NDUFAF2 SMIM15 ENSG00000251279 LINC02057 ZSWIM6 ENSG00000288936 KIF2A ENSG00000288643 RNU6-661P ADAMTS6 NLN SGTB ERBIN
ENSG00000269961 LOC105379003 MAST4 ENSG00000248803 ENSG00000229666 TILRLS LINC02997 ENSG00000253801 ENSG00000248884 SLC30A5 CCNB1 AC010273.2 CENPH ENSG00000280187 CCDC125 MRPS27 PTCD2 TNPO1 FCHO2 ENSG00000272081 LOC340090 FOXD1 BTF3 ENSG00000272525 ARHGEF28
LINC01332 ENC1 NSA2 GFM2 ENSG00000250071 AC116337.3 ANKRD31 HMGCR AC008897.2 CERT1 POLK POC5 IQGAP2 AGGF1 ENSG00000285000 WDR41 TBCA SCAMP1 SCAMP1-AS1 LHFPL2 DMGDH BHMT2 JMY HOMER1 TENT2
MTX3 SERINC5 ENSG00000288741 ZFYVE16 ENSG00000289317 FAM151B FAM151B-DT RASGRF2 ENSG00000251450 ZCCHC9 CKMT2-AS1 AC026726.1 ATG10 RPS23 AC027338.2 AC109492.1 RASA1 ENSG00000285190 TMEM161B TMEM161B-DT AC091826.2 ENSG00000245526 MEF2C MEF2C-AS1 CETN3
CETN3-AS1 POLR3G MBLAC2 LYSMD3 ADGRV1 ENSG00000249514 ARRDC3-AS1 MIR2277 ENSG00000287180 ARB2A ARB2A-DT SLF1 KIAA0825 AC025766.1 MCTP1 GPR150 RHOBTB3 ELL2 AC104123.1 PCSK1 CAST ERAP1 LNPEP AC009126.1 RIOK2
AC008883.3 AC008883.1 MTCYBP40 RGMB RGMB-AS1 CHD1 LOC100289230 GIN1 PPIP5K2 MACIR PDZPH1P EFNA5 FBXL17 ENSG00000286503 ENSG00000272523 ENSG00000289260 FER PJA2 MAN2A1 ENSG00000271849 CAMK4 ENSG00000224032 SNORA13 EPB41L4A EPB41L4A-DT
REEP5 DCP2 MCC YTHDC2 KCNN2 TRIM36 PGGT1B AC008494.3 CCDC112 TMED7 TMED7-TICAM2 RNU2-49P CDO1 LVRN COMMD10 ENSG00000271918 SEMA6A AC093206.1 DMXL1 ENSG00000249494 TNFAIP8 PRR16 ENSG00000244088 SRFBP1 ZNF475
PPIC ENSG00000249996 PRDM6 PRDM6-AS1 CEP120 KRT18P16 AC025465.1 ENSG00000250602 ALDH7A1 PHAX LMNB1 LMNB1-DT C5orf63 ENSG00000279446 AC011416.3 PRRC1 ENSG00000250603 SLC12A2 SLC12A2-DT ISOC1 LYRM7 CDC42SE2 RAPGEF6 ACSL6-AS1 SLC22A4
IRF1 ZCCHC10 ENSG00000287054 HSPA4 ENSG00000279691 AC113410.4 ENSG00000248245 MIR1289-2 VDAC1 AC008608.2 PPP2CA MIR3661 ENSG00000270177 ENSG00000272772 JADE2 DDX46 C5orf24 PITX1 PITX1-AS1 AC008406.3 MACROH2A1 AC026691.1 MIR5692C1 LOC107986453 VTRNA2-1
Vault-3 SMAD5 ENSG00000275646 ENSG00000277524 HNRNPA0 NPY6R PKD2L2 ENSG00000250159 BRD8 KIF20A EGR1 ENSG00000289267 ETF1 ENSG00000289155 HSPA9 CTNNA1 CTNNA1-AS1 SIL1 SNHG4 MATR3 PAIP2 UBE2D2 ENSG00000250692 NRG2 PURA
LOC124900193 HBEGF ANKHD1-DT SRA1 APBB3 SLC35A4 MIR6831 CD14 IK NDUFA2 MIR3655 WDR55 HARS2 HARS1 VTRNA1-3 PCDHA12 ENSG00000278915 PCDHAC1 PCDHAC2 AC010223.1 PCDHGC3 ARAP3 ENSG00000289478 PCDH1 ENSG00000287726
DELE1 GNPDA1 NDFIP1 SPRY4 LINC01844 FGF1 ENSG00000236714 NR3C1 YIPF5 KCTD16 SH3RF2 RBM27 RBM27-POU4F3 AC011396.1 TCERG1 STK32A ENSG00000250343 DPYSL3 FBXO38 ENSG00000247199 AC008627.1 SH3TC2 MIR584 SH3TC2-DT ABLIM3
GRPEL2 ENSG00000285736 PPARGC1B HMGXB3 TIGD6 CSF1R CAMK2A TCOF1 ENSG00000286331 RPS14 MYOZ3 ENSG00000250309 SMIM3 TNIP1 ENSG00000289970 ANXA6 AC008641.1 GM2A SPARC ATOX1 LOC100652758 G3BP1 MFAP3 FAM114A2 CNOT8
SGCD AC008676.1 THG1L LSM11 LOC124901122 ENSG00000279204 RNF145 AC134043.2 TTC1 PWWP2A CCNJL C1QTNF2 PTTG1 MIR3142HG MIR146A CCNG1 ENSG00000254186 HMMR NUDCD2 MAT2B LOC102546299 AC091973.1 TENM2 AC091820.2 RARS1
PANK3 INSYN2B LINC01366 ENSG00000288615 KCNIP1 RANBP17 NPM1 FGF18 LOC105377724 FBXW11 ENSG00000288799 STK10 SH3PXD2B LINC01944 ERGIC1 BNIP1 ENSG00000253172 STC2 C5orf47 NSG2 AC113346.1 SFXN1 CPLX2 NOP16 HIGD2A
CLTB SNCB EIF4E1B UIMC1 ZNF346 FGFR4 NSD1 ENSG00000270706 RAB24 PRELID1 MXD3 GRK6 PRR7 ENSG00000246334 DOK3 DDX41 TMED9 AC106795.3 HNRNPAB ENSG00000289390 PHYKPL CLK4 ZNF354B ZNF354C AC109479.3
RUFY1 HNRNPH1 CANX HMGB3P22 MAML1 MRNIP MRNIP-DT TBC1D9B GFPT2 CNOT6 MGAT1 ENSG00000280161 OR2V2 AC008443.9 TRIM41 MIR4638 SNORD96A ENSG00000233937 AL512308.1 AL357054.4 MIR6720 ENSG00000218027 GMDS GMDS-DT LINC01600
LINC02521 WRNIP1 SERPINB1 LINC01011 ENSG00000271361 ENSG00000288612 RIPK1 ENSG00000272277 BPHL TUBB2A LINC02525 SLC22A23 ENSG00000270504 FAM50B AL138831.2 ENSG00000288904 PRP4K AL138831.1 ECI2 ECI2-DT AL136309.4 DDERMMAL KU-MEL-3 CDYL RPP40
LYRM4-AS1 FARS2 LYRM4 FARS2-AS2 ENSG00000218868 ENSG00000279368 AL031123.5 RREB1 AL139095.5 RIOK1 CAGE1 SNRNP48 TXNDC5 ENSG00000219294 EEF1E1 LOC105374910 ENSG00000265818 SLC35B3 ENSG00000285219 ENSG00000181355 GCNT2 PAK1IP1 C6orf52 TMEM14C TMEM14B
TMEM14B-DT ENSG00000272162 SMIM13 NEDD9 TMEM170B HIVEP1 EDN1 PHACTR1 LOC100130357 ENSG00000145979 ENSG00000289257 GFOD1 SIRT5 NOL7 ENSG00000261071 CD83 ENSG00000285639 AL353152.2 ENSG00000234261 JARID2 JARID2-AS1 DTNBP1 MYLIP RNU6-1114P ATXN1
ENSG00000229931 STMND1 RBM24 ENSG00000287559 ENSG00000288812 CAP2 KIF13A DEK RNF144B LNC-LBCS MBOAT1 ENSG00000227803 ENSG00000287483 E2F3 AL031767.1 SOX4 AL512380.2 LOC105374974 MRS2 KIAA0319 TDP2 ACOT13 AL031775.2 C6orf62 LINC02828
AL133268.2 CARMIL1 TRIM38 LINC02980 H4C2 ENSG00000234816 H2BC3 HFE H2BC6 ENSG00000283064 H2BC8 H2AC8 H3C6 H4C6 H3C7 H4C8 ENSG00000289447 BTN2A2 BTN1A1 HMGN4 LINC00240 ENSG00000287966 H2BC12 POM121L2 ZNF391
ZNF184 AL021918.5 LOC100131289 H2BC13 H2AC13 ENSG00000217862 ZNF165 AL121944.1 ENSG00000291008 ZSCAN9 PGBD1 ZSCAN31 ENSG00000289467 ENSG00000290051 ENSG00000219262 HCG9 TRIM26 ENSG00000288805 POU5F1 CUTA MIR3934 IP6K3 LEMD2 SMIM29 SMIM29-AS1
NUDT3 ILRUN ILRUN-AS1 ATP6V1FP1 ANKS1A TCP11 ZNF76 PPARD FANCE TEAD3 SRPK1 MAPK14 ETV7 ENSG00000224666 SRSF3 CDKN1A DINOL C6orf89 PIM1 RNF8 CCDC167 BTBD9 GLO1 SAYSD1 KCNK5
KIF6 TUBBP9 LRFN2 OARD1 FOXP4 FOXP4-AS1 ENSG00000231102 TOMM6 USP49 BYSL MED20 ENSG00000288721 GUCA1A BICRAL RPL7L1 PEX39 CNPY3 ENSG00000287825 PEX6 KLHDC3 MEA1 CUL7 MRPL2 KLC4 SRF
CUL9 ENSG00000245261 ABCC10 YIPF3 POLR1C XPO5 POLH MAD2L1BP LOC105375070 AL157371.1 LINC02537 SCIRT ENSG00000231881 SLC29A1 NFKBIE AARS2 SPATS1 CDC5L ENSG00000237530 SUPT3H RUNX2 ENSG00000271857 ENSG00000261080 ENPP5 TNFRSF21
CD2AP ENSG00000270761 OPN5 MCM3 EFHC1 TRAM2 TRAM2-AS1 TMEM14A ENSG00000288014 CILK1 FBXO9 LOC128031835 SOD1P1 ENSG00000219163 ELOVL5 LRRC1 LRRC1-DT ENSG00000216347 COL21A1 ENSG00000220666 DST KIAA1586 ZNF451 BAG2 ENSG00000226803
PRIM2 ENSG00000216687 ENSG00000220030 ENSG00000218617 PTP4A1 AL135905.1 LOC128125822 AL646090.2 AL606923.2 COL19A1 COL9A1 FAM135A FAM135A-AS1 SMAP1 LINC00472 KRT19P1 RIMS1 KCNQ5 ENSG00000285844 DDX43 OOEP CGAS ENSG00000229862 SLC17A5 ENSG00000220730
SENP6 PHIP AL356776.2 HMGN3 HMGN3-AS1 ELOVL4 LOC124901351 BCKDHB TENT5A UBE3D PGM3 RWDD2A ME1 SNX14 SYNCRIP ENSG00000271793 RPL7P29 ORC3 RARS2 ENSG00000220131 PNRC1 PNRC1-DT PM20D2 PM20D2-AS1 UBE2J1
LYRM2 MDN1 CASP8AP2 BACH2 ENSG00000260271 MANEA MANEA-DT TYMSP1 GPR63 NDUFAF4 KLHL32 POU3F2 FBXL4 CCNC ENSG00000213177 SIM1 ASCC3 ENSG00000260000 R3HDM2P2 LIN28B-AS1 ENSG00000290011 POPDC1 POPDC1-AS1 POPDC3 RPL35P3
MTRES1 BEND3 PDSS2 SCML4 SEC63 ENSG00000272476 AFG1L ENSG00000287044 FOXO3 RPL37AP3 SESN1 SMPD2 PPIL6 MICAL1 ZBTB24 ZBTB24-DT WASF1 CDC40 CDK19 AMD1 GTF3C6 RPF2 SLC16A10 SLC60A2 SLC60A2-DT
REV3L TRAF3IP2-AS1 TRAF3IP2 FYN TUBE1 FAM229B LAMA4 LINC02541 HDAC2 ENSG00000228624 ENSG00000186743 DSE TSPYL4 CALHM6 RWDD1 ENSG00000289304 RSPH4A KPNA5 DCBLD1 GOPC NUS1 ENSG00000289372 SLC35F1 MCM9 AL137009.1
GJA1 HSF2 SERINC1 PKIB ENSG00000279114 SMPDL3A RNF217 TPD52L1 HEY2 HEY2-AS1 NCOA7 CENPW YAP1P3 RSPO3 EPB41L2 ARG1 ENPP1 CCN2 ENSG00000280155 SLC18B1 RPS12 ENSG00000223586 TBPL1 LOC128092253 SLC2A12
SGK1 RNA5SP218 MYB AHI1 AHI1-DT MTFR2 BCLAF1 LOC124901408 MAP3K5 PEX7 SLC35D3 IFNGR1 ENSG00000229922 PERP ARFGEF3 CCDC28A CCDC28A-AS1 ECT2L ENSG00000220600 HECA TXLNB CITED2 ENSG00000236822 ADGRG6 HIVEP2
ENSG00000232618 AIG1 ENSG00000229017 PEX3 ADAT2 RNA5SP221 PHACTR2-AS1 PHACTR2 LTV1 PLAGL1 LOC100131041 SF3B5 UTRN EPM2A AL023806.1 FBXO30 EPM2A-DT SHPRH RNA5SP222 STXBP5-AS1 SASH1 UST PPIL4 KATNA1 PCMT1
LRP11-AS1 LRP11 RAET1E-AS1 ULBP3 MTHFD1L ZBTB2 CCDC170 ESR1 SYNE1-AS1 ENSG00000226193 FBXO5 AL080276.2 MTRF1L AL590867.1 CNKSR3 LOC101928868 ENSG00000288520 NOX3 ARID1B TMEM242 ENSG00000271040 AL117344.2 ZDHHC14 SNX9-AS1 SERAC1
GTF2H5 TMEM181 EZR EZR-AS1 AL627422.2 LINC02901 RSPH3 TAGAP-AS1 SOD2 HNRNPH1P1 WTAP ACAT2 SOD2-OT1 LPAL2 AGPAT4 PACRG-AS3 ENSG00000270419 QKI C6orf118 AL627443.3 MPC1 ENSG00000261420 RAMACL RNASET2 ENSG00000249141
ENSG00000146521 AL009178.3 AL606970.2 CTAGE13P AL606970.1 SMOC2 LOC101929460 AL136129.1 ENSG00000226445 THBS2 WDR27 C6orf120 ENSG00000285733 LOC154449 ENSG00000288829 PDGFA-DT PRKAR1B SUN1 COX19 AC073957.1 GPR146 GPER1 TTYH3 GNA12 SDK1
AC092428.1 ENSG00000287541 RBAKDN OR10AH1P WIPI2 ENSG00000273084 MIR589 FBXL18 RNF216-IT1 ENSG00000235944 ENSG00000291099 AIMP2 PMS2 EIF2AK1 AC004895.1 DAGLB ZDHHC4 INTS15 LOC124901582 C1GALT1 MIOS ENSG00000272894 RPA3 UMAD1 ENSG00000283549
CCNB2P1 GLCCI1 ENSG00000233108 ICA1 ENSG00000229970 ENSG00000244239 AC007128.2 COXFA4 AC007029.1 PHF14 AC004160.1 THSD7A TMEM106B SCIN LOC107986768 AC011287.2 ANKMY2 LOC105375170 AHR LOC101927609 ENSG00000283321 HDAC9 POLR1F RPL21P75 MACC1-OT1
ABCB5 CDCA7L ENSG00000105889 HYCC1 TRA2A ENSG00000228953 FAM221A AC006026.3 PALS2 CYCS SPMIP4 NPVF ENSG00000288962 SNX10-AS1 LINC02981 HOXA4 HOXA5 HOXA9 HOXA10 HOXA11 HOXA11-AS ENSG00000273961 ENSG00000276496 ENSG00000278334 HIBADH
TAX1BP1 TAX1BP1-AS1 AC004549.1 CREB5 SCRN1 PLEKHA8 MTURN AC007036.1 ZNRF2 AC006027.1 GGCT AC005154.3 ENSG00000281039 ENSG00000223419 INMT INMT-MINDY4 LSM5 AVL9 ENSG00000237004 ENSG00000229358 NT5C3A BBS9 RP9 ENSG00000228015 BMPER
DPY19L1 DPY19L2P1 ENSG00000270889 SFRP4 AC006033.2 ENSG00000226212 TRG-AS1 POU6F2 ENSG00000106540 AC004837.3 RALA AC004837.4 ENSG00000188185 MPLKIP SUGCT GLI3 HECW1 LOC124901619 COA1 BLVRA MRPS24 POLR2J4 ENSG00000273432 ENSG00000290872 LINC00957
ENSG00000285596 ENSG00000290758 PGAM2 AC017116.1 MIR6838 POLM POLD2 GCK YKT6 TMED4 AC004938.2 PPIA H2AZ2 H2AZ2-DT PURB AC004854.2 SNHG15 CCM2 FASTKD4 SEPTIN7P2 ENSG00000291208 IGFBP1 AC004870.4 HUS1 UPP1
GRB10 AC004920.1 AC005999.1 RNU1-14P SEC61G SEC61G-DT LANCL2 VOPP1 ZNF713 ENSG00000249773 CCT6A PSPH SUMF2 CHCHD2 LOC102723684 ENSG00000213642 LOC124901656 ZNF138 ENSG00000282381 ENSG00000272693 LINC03006 GUSB KCTD7 ENSG00000284461 LOC100996437
RABGEF1 AC027644.3 ENSG00000289177 GTF2IRD1P1 TMEM248 ENSG00000291153 PMS2P4 LOC105375344 AUTS2 CT66 GALNT17 POM121 AC211476.2 NSUN5 FZD9 BAZ1B BCL7B STX1A ABHD11 ELN-AS1 LIMK1 RFC2 AC211433.2 GTF2I RCC1L
HIP1 POR MIR4651 TMEM120A STYXL1 MDH2 YWHAG ZP3 RSBN1L APTR PHTF2 TMEM60 ENSG00000280958 GNAI1 AC003988.1 SEMA3C CACNA2D1 SEMA3E SOCS5P1 DMTF1 DMTF1-AS1 ADAM22 SRI AC003991.1 ZNF804B
STEAP1 STEAP2 STEAP2-AS1 ENSG00000105793 ENSG00000280440 CDK14 AC002456.1 FZD1 AKAP9 CYP51A1 CYP51A1-AS1 ANKIB1 KRIT1 ENSG00000285953 ENSG00000289027 ERVW-1 PEX1 RBM48 CDK6 VPS50 CASD1 PON2 LOC107986822 PDK4 ENSG00000231170
SEM1 SDHAF3 CCZ1P1 ENSG00000284707 LMTK2 BHLHA15 TECPR1 BRI3 NPTX2 ENSG00000288889 MYH16 PTCD1 CPSF4 ATP5MF ATP5MF-PTCD1 ZNF394 ZSCAN21 ZNF3 MIR25 MIR93 MIR106B LAMTOR4 ENSG00000288976 STAG3 GPC2
PMS2P1 ENSG00000272752 ENSG00000290682 ZCWPW1 MEPCE TSC22D4 ENSG00000289760 AGFG2 ENSG00000184414 ENSG00000289886 MOSPD3 TRIP6 MIR6875 SRRT UFSP1 NAT16 PLOD3 ZNHIT1 FIS1 ENSG00000232445 MYL10 PRKRIP1 ORAI2 ALKBH4 LRWD1
MIR5090 FAM185A AC105052.5 RNU6-1136P FBXL13 ARMC10 NAPEPLD PSMC2 ENSG00000235354 RELN ORC5 ENSG00000271482 ENSG00000242154 PUS7 ATXN7L1 AC005050.3 CTB-30L5.1 DUS4L COG5 DUS4L-BCAP29 CBLL1 CBLL1-AS1 LAMB1 PNPLA8 IMMP2L
ENSG00000287011 LOC128031837 ENSG00000288640 GPR85 SMIM30 ENSG00000289630 FOXP2 MDFIC ENSG00000243243 CAV2 CAV2-DT MET CAPZA2 ST7-OT4 ST7-AS1 ENSG00000273571 ENSG00000273596 ENSG00000288635 MIR6132 ST7-AS2 WNT2 CTTNBP2 ANKRD7 KCND2 TSPAN12
CPED1 FAM3C PTPRZ1 CADPS2 IQUB WASL WASL-DT ENSG00000224899 MIR592 GRM8 ARF5 SND1 ENSG00000240790 LOC100418961 RBM28 RNU7-27P PRRT4 IMPDH1 ENSG00000228700 METTL2B CALU FLNC ATP6V1F FLNC-AS1 TNPO3
TPI1P2 ENSG00000242162 STRIP2 NRF1 AC078846.1 CEP41 COPG2 AC234644.2 KLF14 AC016831.6 AC016831.5 EXOC4 SLC35B4 AKR1B1 CYREN AC083862.3 WDR91 CNOT4 NUP205 STMP1 RNU6-223P MTPN CREB3L2 TRIM24 SVOPL
ATP6V0A4 RNU6-1272P KIAA1549 ZC3HAV1 IFT56 LUC7L2 AC083880.1 KLRG2 TBXAS1 HIPK2 DENND2A ENSG00000285904 NDUFB2 NDUFB2-AS1 MRPS33 AGK AGK-DT SSBP1 WEE2-AS1 GSTK1 CASP2 ENSG00000231840 ZYX FAM131B-AS2 ENSG00000270729
OR2A15P CNTNAP2 CUL1 AC005229.4 EZH2 ENSG00000286171 AC073140.2 RNY1 PDIA4 ZNF786 ZNF398 ZNF425 RN7SL521P ZNF212 ZNF777 ZNF767P ZNF862 REPIN1 LOC728743 GIMAP5 SLC4A2 LOC128092247 SMARCD3 AC005486.1 RHEB
PRKAG2 ENSG00000290095 GALNT11 ACTR3B ENSG00000289146 HTR5A LOC105375594 EN2 EN2-DT RBM33 RBM33-DT AC009403.2 UBE3C NCAPG2 CLN8 KBTBD11-OT1 AC026991.1 MCPH1 MCPH1-DT AGPAT5 ENSG00000249898 GS1-24F4.2 XKR5 ENSG00000233531 PRAG1
CLDN23 MFHAS1 ERI1 PPP1R3B ENSG00000253887 TNKS AC104964.3 PRSS51 C8orf74 LOC101929269 XKR6 FAM167A-AS1 ENSG00000269954 CTSB ENSG00000255144 LONRF1 LINC03019 TRMT9B MICU3 ENSG00000289225 ZDHHC2 ENSG00000289145 VPS37A CNOT7 PDGFRL
ENSG00000271654 NAT2 PSD3 SH2D4A INTS10 RPL30P9 LZTS1 NPM2 DMTN NUDT18 HR HRURF LGI3 SLC39A14 SORBS3 PDLIM2 ENSG00000248235 C8orf58 CCAR2 BIN3 AC105046.2 ENSG00000253125 RHOBTB2 TNFRSF10B TNFRSF10B-AS1
TNFRSF10D CHMP7 LOXL2 ENSG00000289461 AC107373.3 KCTD9 CDCA2 TRIM35 PTK2B EPHX2 CCDC25 ESCO2 RNU6-1276P PBK LOC100130612 MIR4287 ZNF395 EXTL3 INTS9 HMBOX1 AC108449.2 AC108449.1 DUSP4 ENSG00000285601 AC084262.1
LOC107986935 LINC02209 SARAF AC044849.1 LEPROTL1 ENSG00000289334 RBPMS RBPMS-AS1 GTF2E2 GSR TEX15 WRN PURG NRG1 MAK16 RNF122 UNC5D LINC01605 PLPBP EIF4EBP1 ASH2L BAG4 LSM1 DDHD2 AC084024.4
PLPP5 NSD3 AC087623.2 LETM2 AC016813.1 PLEKHA2 ADAM9 TM2D2 GOLGA7 GPAT4 ENSG00000253133 ENSG00000271938 ENSG00000289603 AP3M2 AC103724.3 PLAT IKBKB IKBKB-DT POLB DKK4 SLC20A2 SMIM19 CHRNA6 THAP1 ENSG00000286837
SPIDR CEBPD MCM4 PRKDC UBE2V2 RNU6-295P ENSG00000289275 ENSG00000279881 CLXN SNAI2 ENSG00000288761 PCMTD1 ENSG00000228801 ENSG00000254314 RGS20 TCEA1 ENSG00000253840 TGS1 TMEM68 LYN RPS20 SNORD54 ENSG00000253603 BPNT2 FAM110B
SDCBP NSMAF AC087664.1 ENSG00000253879 RAB2A ENSG00000251396 AC068389.1 CHD7 NKAIN3 ENSG00000285971 AC090577.1 GGH YTHDF3 ENSG00000270673 LOC105375875 ARMC1 MTFR1 ENSG00000272192 DNAJC5B TRIM55 CRH RRS1 RRS1-DT MYBL1 VCPIP1
C8orf44-SGK3 MCMDC2 TCF24 PPP1R42 CSPP1 COPS5 CPA6 PREX2 C8orf34 SLCO5A1 SLCO5A1-AS1 RPS18P11 ENSG00000287230 MSC MSC-AS1 RPL7 AC027018.1 ELOC TMEM70 RNU6-1300P RPS3AP32 JPH1 GDAP1 AC103952.1 ENSG00000253341
CRISPLD1 PEX2 ENSG00000288756 PKIA ZC2HC1A ENSG00000286675 STMN2 LINC01607 LOC124901966 MRPS28 RPS5P5 ZBTB10 AC009812.1 ZNF704 AC012533.1 PAG1 LOC105375924 FABP9 FABP12 IMPA1 ZFAND1 RALYL RBIS CA2 ENSG00000253549
WWP1 WWP1-AS1 CPNE3 RMDN1 DCAF4L2 MMP16 ENSG00000253553 PARAIL RIPK2 NBN TMEM64 LOC124906712 ENSG00000254182 NECAB1 C8orf88 PIP4P2 MIR4661 TRIQK CIBAR1 CIBAR1-DT TMEM67 PDP1 MIR378D2HG MIR378D2 GEM
DPY19L4 CCNE2 TP53INP1 PLEKHF2 MTERF3 SDC2 CPQ MTDH AP002982.2 LAPTM4B RPL30 ENSG00000288752 POP1 RIDA ENSG00000253468 STK3 RGS22 FBXO43 RNF19A ANKRD46 PABPC1 YWHAZ SLEAR ENSG00000253395 ENSG00000253355
LOC100419977 RN7SL563P RRM2B ENSG00000246263 UBR5 KLF10 ENSG00000253669 AZIN1 ENSG00000289653 CTHRC1 ENSG00000253477 RPS6P9 RIMS2 DCSTAMP MIR548A3 LRP12 ZFPM2 OXR1 ENSG00000253582 NUDCD1 ENY2 EBAG9 EBAG9UORF SYBU KCNV1
AC027451.1 ENSG00000254124 AC055788.1 TRPS1 EIF3H UTP23 AARD SAMD12 ENSG00000281641 TNFRSF11B CCN3 ENPP2 TAF2 AP005717.2 DSCC1 DEPTOR ENSG00000245330 COL14A1 SNTB1-AS2 AC108136.1 DERL1 TBC1D31 AC068228.3 C8orf76 ZHX1
ENSG00000254294 NTAQ1 ATAD2 FBXO32 ENSG00000237586 RNF139 RNF139-DT NDUFB9 TATDN1 LINC00964 LOC105375743 SQLE SQLE-DT TRIB1 LRATD2 ENSG00000253543 PCAT2 POU5F1B LOC124902022 CYRIB ENSG00000253720 LOC124902026 ASAP1 DNAAF11 NDRG1
ST3GAL1 ENSG00000261220 ENSG00000289050 ZFAT MIR30D LOC101927845 KHDRBS3 AC040914.1 TRAPPC9 CHRAC1 AGO2 ENSG00000280303 DENND3 DENND3-AS1 SLC45A4 ARC ENSG00000289411 THEM6 LNCOC1 AC108002.1 LYNX1 LYNX1-SLURP2 ZFP41 ENSG00000264668 MINCR
ZNF696 ENSG00000272172 TOP1MT PUF60 ENSG00000287222 MIR661 EXOSC4 AC109322.1 ENSG00000290230 CYC1 HGH1 MROH1 FBXL6 SLC52A2 CPSF1 AC233992.3 SLC33A2 C8orf82 ZNF34 COMMD5 ZNF250 ZNF252P-AS1 ZNF252P C8orf33 SMARCA2
PUM3 ENSG00000289552 RFX3 ENSG00000232104 ENSG00000288963 AL359095.1 SLC1A1 PLPP6 CDC37L1 CDC37L1-DT AK3 AL353151.2 RCL1 ENSG00000214195 PLGRKT CD274 ERMP1 MLANA BRD10 MIR4665 GLDC MAHAC DMAC1 PTPRD MPDZ
AL162386.2 NFIB ENSG00000289969 FREM1 CCDC171 BNC2 BNC2-AS1 SAXO1 RRAGA PLIN2 DENND4C MLLT3 FOCAD FOCAD-AS1 AL353732.1 KHSRPP1 MTAP ENSG00000264545 CDKN2A CDKN2B-AS1 AL449423.1 CDKN2B ENSG00000277653 IFT74 PLAA
IFT74-AS1 C9orf72 ACO1 RIGI NDUFB6 APTX DNAJA1 CHMP5 BAG1 NOL6 UBE2R2 ENSG00000228352 DCAF12 NUDT2 KIF24 MYORG DNAI1 FAM219A ENSG00000232983 CNTFR-AS1 DCTN3 SIGMAR1 IL11RA DNAJB5 DNAJB5-DT
VCP STOML2 ATOSB UNC13B CCDC107 RMRP TPM2 GNE RNF38 AL512604.3 EBLN3P ZCCHC7 LOC105376034 ZBTB5 POLR1E FBXO10 TOMM5 ENSG00000256966 TRMT10B EXOSC3 SHB ENSG00000255872 ALDH1B1 ENSG00000180071 ENSG00000204860
FRG1HP FXN ENSG00000285130 TJP2 ENTREP1 APBA1 PTAR1 ENSG00000289159 TRPM3 ZFAND5 ENSG00000288865 CYP1D1P C9orf40 ENSG00000203321 CARNMT1 NMRK1 OSTF1 PRUNE2 FOXB2 GNAQ CEP78 ENSG00000289440 LOC101927450 TLE4 ENSG00000279715
TLE1 TLE1-DT FRMD3 UBQLN1 UBQLN1-AS1 KIF27 QNG1 HNRNPK RMI1 UBE2V1P10 AGTPBP1 AL353743.2 KIF27P2 NAA35 GOLM1 AL161447.2 ENSG00000224887 LINC02872 CTSL ENSG00000237747 ENSG00000287750 SPIN1 LOC124902204 AL353150.1 SECISBP2
ENSG00000231799 BX470209.2 MIR4290 DIRAS2 LINC02957 AUH ROR2 SPTLC1 BEND3P2 IARS1 IPPK BICD2 ANKRD19P LOC101929748 ENSG00000288271 CARD19 LOC101927993 ENSG00000204352 ENSG00000290685 MIR548AU AL360020.1 MIRLET7A1HG SLC71A2 FBP1 AOPEP
AL157936.1 AL807757.1 MIR3074 MIR24-1 ENSG00000158169 HSD17B3-AS1 HABP4 CDC14B PRXL2C AL589843.1 SLC71A3P CTSV GAS2L1P2 ENSG00000159712 ENSG00000235494 AL590705.1 ENSG00000254483 SUGT1P4-STRA6LP TSTD2 NCBP1 XPA ANP32B NANS TGFBR1 SEC61B
ALG2 ENSG00000277828 ENSG00000277465 NR4A3 TMEFF1 PLPPR1 ZNF189 MRPL50 ALDOB ENSG00000270982 PGAP4 RNF20 ENSG00000242111 NIPSNAP3A ABCA1 CT70 SLC44A1 FSD1L FKTN FKTN-AS1 TMEM38B ENSG00000234323 MIR8081 RAD23B AL359552.1
KLF4 ENSG00000237360 ELP1 ABITRAM CTNNAL1 EPB41L4B PTPN3 PALM2AKAP2 TXN ECPAS PTGR1 SUSD1 ENSG00000225513 HSDL2 KIAA1958 ENSG00000230185 INIP SNX30 SNX30-DT PRPF4 CDC26 HDHD3 ALAD POLE3 C9orf43
RGS3 AKNA AL138895.1 WHRN TMEM268 TNFSF15 TRIM32 ASTN2 TLR4 ENSG00000285082 ENSG00000225960 FBXW2 B3GALT9 PHF19 C5 CNTRL GSN-AS1 STOM LOC102723324 GGTA1 NDUFA8 MORN5 KRT18P67 ZBTB6 RABGAP1
ENSG00000286718 MIR600 LHX2 NEK6 AL354979.1 MIR181A2HG NR6A1 ARPC5L ENSG00000289285 GOLGA1 PPP6C HSPA5 HSPA5-DT GAPVD1 RN7SL30P PBX3 MVB12B AL356309.2 ANGPTL2 SLC2A8 ZNF79 LRSAM1 CDK9 MIR3960 MIR2861
FPGS ENG SLC25A25 NAIF1 PTGES2 PTGES2-DT BBLN CIZ1 MIR199B MIR3154 GOLGA2 SWI5 AL359091.4 SLC27A4 MIR219A2HG ODF2 ZER1 ENDOG SPOUT1 PHYHD1 AL353803.2 ASB6 TOR1A C9orf78 USP20
ENSG00000288956 FNBP1 AL136141.1 NCS1 FUBP3 EXOSC2 ABL1 LOC128092248 QRFP AIF1L FAM78A UCK1 SURF6 SURF1 SURF2 REXO4 CACFD1 SARDH BRD3OS RNU6ATAC ENSG00000279929 AL669970.2 OLFM1 PPP1R26 PAEP
LINC01502 CAMSAP1 UBAC1 LINC02846 TMEM250 CCDC187 GPSM1 DNLZ PMPCA ENTR1 NOTCH1 ENSG00000274356 TMEM141 ENSG00000272896 ENSG00000272679 MIR4292 TRAF2 MIR4479 ENSG00000148362 MAN1B1 MAN1B1-DT DPP7 GRIN1 MIR3621 SSNA1
ANAPC2 TPRN TUBB4B BX255925.4 DPH7 ZMYND19 ARRDC1 ENSG00000283411 CACNA1B MT-ND2 MT-TI MT-TQ MT-TM MT-TW MT-TA MT-TN MT-TC MT-ND5 MT-TH MT-TS2 MT-TL2 ARSD NLGN4X PNPLA4 ENSG00000285679
ANOS1 AC003685.1 FAM9B TBL1X WWC3 MID1 LIMK2P1 TCEANC GEMIN8 MOSPD2 FANCB CLTRN ENSG00000285602 CA5BP1 AP1S2 CTPS2 RBBP7 SCML1 ENSG00000225066 CDKL5 PHKA2 ENSG00000286724 PDHA1 SH3KBP1 MAP7D2
RPS6KA3 AL928596.1 KLHL34 PRDX4 KLHL15 ZFX ZFX-AS1 PDK3 PCYT1B POLA1 NR0B1 SRPX TSPAN7 ENSG00000238123 LINC01282 BCOR MED14 ENSG00000234636 CASK AL133329.1 ENSG00000228780 MAOA DIPK2B KRABD4 CHST7
ENSG00000288759 UBA1 USP11 ELK1 ZNF81 ZNF630 FTSJ1 EBP ENSG00000286268 TBC1D25 RBM3 AC115618.1 WDR13 AC231533.1 HDAC6 PCSK1N PQBP1 TIMM17B SLC35A2 PIM2 TFE3 PRAF2 WDR45 PRICKLE3 PPP1R3F
ENSG00000290184 USP27X-DT USP27X CCNB3 SHROOM4 NUDT11 IQSEC2 SMC1A RIBC1 PHF8 WNK3 TSR2 MAGED2 APEX2 ENSG00000278319 VCF2 ENSG00000232765 MAGEH1 MIR4536-2 MIR4536-1 USP51 ENSG00000288739 KLF8 UBQLN2 SPIN3
SPIN2A SPIN4 ARHGEF9 LOC128031833 AMER1 AL356317.2 ZC4H2 MSN AR YIPF6 ENSG00000289038 STARD8 EFNB1 PJA1 EDA ENSG00000277492 SNORD3E FOXO4 GJB1 ZMYM3 NONO OGT ERCC6L PHKA1 SLC16A2
RLIM NEXMIF UPRT ENSG00000237089 PBDC1 HDX PABPC5 PABPC5-AS1 DIAPH2 KPNB1P1 CSTF2 CENPI TAF7L ARMCX4 ARMCX1 ARMCX3 ARMCX2 GPRASP3 TCEAL5 TCEAL7 TCEAL3 TCEAL1 MORF4L2 ENSG00000231154 RAB9B
ENSG00000288597 TMSB15B ENSG00000231728 ZCCHC18 SLC25A53 RADX MORC4 FRMPD3 PRPS1 ENSG00000289923 TSC22D3 PSMD10 ATG4A ACSL4 ENSG00000289365 AMMECR1 ALG13 LHFPL1 AMOT PLS3 DANT2 DOCK11 IL13RA1 ZCCHC12 LONRF3
PGRMC1 UBE2A NKRF ENSG00000289864 SEPTIN6 ENSG00000279601 RPL39 LOC107985694 UPF3B RNF113A NDUFA1 RHOXF1P2 RHOXF1P1 LAMP2 THOC2 XIAP STAG2 ENSG00000232412 RNA5SP513 OCRL APLN UTP14A ENSG00000235189 AIFM1 AL139234.1
RAB33A RAP2C RAP2C-AS1 MBNL3 GPC4 MIR106AHG PHF6 HPRT1 MOSPD1 SMIM10 AL136169.1 RTL8A ENSG00000228372 ZNF449 ZNF75D SLC9A6 MAP7D3 HTATSF1 ARHGEF6 RBMX SNORD61 ENSG00000291054 FGF13-AS1 ATP11C SLITRK2
TMEM185A EOLA2 EOLA2-DT VMA21 AF274853.1 NSDHL CETN2 PNMA3 ENSG00000063587 ENSG00000224963 ATP2B3 SLC6A8 ENSG00000232725 RENBP MIR3202-1 MIR3202-2 IRAK1 MIR718 TKTL1 FLNA EMD RPL10 AC245140.2 DNASE1L1 TAFAZZIN
LAGE3 FAM3A DKC1 MPP1 FUNDC2 VBP1 RAB39B ZFY ENSG00000286217 DUX4L19 DDX3Y TMSB4Y ENSG00000290853 TTTY14 TXLNGY BCORP1
